intracellular membrane-bounded organelle (GO:0043231)
Mus musculus, miEAA, GO Annotations indirect mature

microRNAs (521):
mmu-let-7a-5p, mmu-let-7b-5p, mmu-let-7c-5p, mmu-let-7d-5p, mmu-let-7e-5p, mmu-let-7f-5p, mmu-let-7g-5p, mmu-let-7i-5p, mmu-miR-101a-3p, mmu-miR-101b-3p, mmu-miR-105, mmu-miR-106a-5p, mmu-miR-106b-5p, mmu-miR-10a-5p, mmu-miR-10b-5p, mmu-miR-1187, mmu-miR-1188-5p, mmu-miR-1190, mmu-miR-1192, mmu-miR-1194, mmu-miR-1195, mmu-miR-1197-3p, mmu-miR-1198-5p, mmu-miR-1199-5p, mmu-miR-122-5p,
mmu-miR-124-3p, mmu-miR-1251-5p, mmu-miR-125b-2-3p, mmu-miR-125b-5p, mmu-miR-1264-3p, mmu-miR-126a-3p, mmu-miR-126a-5p, mmu-miR-128-3p, mmu-miR-129-1-3p, mmu-miR-129-2-3p, mmu-miR-129-5p, mmu-miR-1306-5p, mmu-miR-130a-3p, mmu-miR-130b-3p, mmu-miR-132-3p, mmu-miR-133a-3p, mmu-miR-134-5p, mmu-miR-135a-5p, mmu-miR-135b-5p, mmu-miR-136-5p, mmu-miR-138-5p, mmu-miR-139-5p, mmu-miR-140-5p, mmu-miR-141-3p, mmu-miR-142a-3p,
mmu-miR-142a-5p, mmu-miR-143-3p, mmu-miR-143-5p, mmu-miR-144-3p, mmu-miR-145a-5p, mmu-miR-145b, mmu-miR-146a-5p, mmu-miR-148a-3p, mmu-miR-148b-3p, mmu-miR-149-5p, mmu-miR-150-5p, mmu-miR-152-3p, mmu-miR-153-3p, mmu-miR-155-5p, mmu-miR-15a-5p, mmu-miR-15b-5p, mmu-miR-16-5p, mmu-miR-17-5p, mmu-miR-181a-5p, mmu-miR-181b-5p, mmu-miR-181c-5p, mmu-miR-181d-5p, mmu-miR-1839-3p, mmu-miR-1843a-3p, mmu-miR-1843a-5p,
mmu-miR-1843b-5p, mmu-miR-185-5p, mmu-miR-186-5p, mmu-miR-187-3p, mmu-miR-1892, mmu-miR-1896, mmu-miR-1897-5p, mmu-miR-18a-5p, mmu-miR-18b-5p, mmu-miR-1904, mmu-miR-1905, mmu-miR-1906, mmu-miR-1907, mmu-miR-190a-5p, mmu-miR-1912-3p, mmu-miR-192-5p, mmu-miR-1927, mmu-miR-1928, mmu-miR-1929-5p, mmu-miR-1930-5p, mmu-miR-1932, mmu-miR-1933-3p, mmu-miR-1933-5p, mmu-miR-1936, mmu-miR-1938,
mmu-miR-194-5p, mmu-miR-1941-5p, mmu-miR-1943-5p, mmu-miR-1946a, mmu-miR-1950, mmu-miR-1953, mmu-miR-1956, mmu-miR-1958, mmu-miR-195a-5p, mmu-miR-1960, mmu-miR-1961, mmu-miR-1962, mmu-miR-1968-5p, mmu-miR-1969, mmu-miR-1970, mmu-miR-1971, mmu-miR-1981-5p, mmu-miR-1983, mmu-miR-199a-3p, mmu-miR-199a-5p, mmu-miR-199b-3p, mmu-miR-19a-3p, mmu-miR-19b-3p, mmu-miR-1a-3p, mmu-miR-1b-5p,
mmu-miR-200b-3p, mmu-miR-200c-3p, mmu-miR-201-5p, mmu-miR-202-3p, mmu-miR-203-3p, mmu-miR-204-5p, mmu-miR-205-5p, mmu-miR-206-3p, mmu-miR-208a-5p, mmu-miR-20a-5p, mmu-miR-20b-5p, mmu-miR-210-3p, mmu-miR-211-5p, mmu-miR-212-3p, mmu-miR-212-5p, mmu-miR-2136, mmu-miR-214-3p, mmu-miR-215-5p, mmu-miR-216a-5p, mmu-miR-218-5p, mmu-miR-2183, mmu-miR-219a-5p, mmu-miR-21a-3p, mmu-miR-22-3p, mmu-miR-221-3p,
mmu-miR-222-3p, mmu-miR-223-3p, mmu-miR-224-5p, mmu-miR-23a-5p, mmu-miR-23b-3p, mmu-miR-24-3p, mmu-miR-26a-1-3p, mmu-miR-26a-5p, mmu-miR-27a-3p, mmu-miR-27b-3p, mmu-miR-290a-3p, mmu-miR-290a-5p, mmu-miR-291a-3p, mmu-miR-291a-5p, mmu-miR-291b-3p, mmu-miR-291b-5p, mmu-miR-292a-3p, mmu-miR-292a-5p, mmu-miR-294-3p, mmu-miR-295-3p, mmu-miR-296-3p, mmu-miR-296-5p, mmu-miR-297a-5p, mmu-miR-297b-3p, mmu-miR-297b-5p,
mmu-miR-297c-5p, mmu-miR-298-5p, mmu-miR-29a-3p, mmu-miR-29b-1-5p, mmu-miR-29b-3p, mmu-miR-29c-3p, mmu-miR-301a-3p, mmu-miR-301b-3p, mmu-miR-302a-3p, mmu-miR-302b-3p, mmu-miR-302c-3p, mmu-miR-302d-3p, mmu-miR-3057-3p, mmu-miR-3057-5p, mmu-miR-3059-5p, mmu-miR-3060-3p, mmu-miR-3061-5p, mmu-miR-3062-5p, mmu-miR-3063-3p, mmu-miR-3064-3p, mmu-miR-3064-5p, mmu-miR-3065-5p, mmu-miR-3066-5p, mmu-miR-3067-5p, mmu-miR-3069-3p,
mmu-miR-3069-5p, mmu-miR-3070-2-3p, mmu-miR-3070-3p, mmu-miR-3071-5p, mmu-miR-3072-3p, mmu-miR-3073a-3p, mmu-miR-3073a-5p, mmu-miR-3074-2-3p, mmu-miR-3074-5p, mmu-miR-3075-5p, mmu-miR-3076-3p, mmu-miR-3076-5p, mmu-miR-3077-3p, mmu-miR-3082-3p, mmu-miR-3082-5p, mmu-miR-3084-3p, mmu-miR-3085-3p, mmu-miR-3086-3p, mmu-miR-3086-5p, mmu-miR-3087-3p, mmu-miR-3089-5p, mmu-miR-3090-3p, mmu-miR-3091-5p, mmu-miR-3093-5p, mmu-miR-3095-5p,
mmu-miR-3097-3p, mmu-miR-3097-5p, mmu-miR-3098-3p, mmu-miR-30a-3p, mmu-miR-30a-5p, mmu-miR-30b-3p, mmu-miR-30b-5p, mmu-miR-30c-1-3p, mmu-miR-30c-5p, mmu-miR-30d-5p, mmu-miR-30e-5p, mmu-miR-3100-3p, mmu-miR-3100-5p, mmu-miR-3102-3p, mmu-miR-3103-3p, mmu-miR-3105-3p, mmu-miR-3105-5p, mmu-miR-3106-5p, mmu-miR-3108-5p, mmu-miR-3109-3p, mmu-miR-3110-5p, mmu-miR-3112-5p, mmu-miR-3113-5p, mmu-miR-320-3p, mmu-miR-322-5p,
mmu-miR-323-3p, mmu-miR-324-3p, mmu-miR-324-5p, mmu-miR-325-3p, mmu-miR-326-3p, mmu-miR-327, mmu-miR-329-3p, mmu-miR-33-3p, mmu-miR-33-5p, mmu-miR-335-3p, mmu-miR-337-3p, mmu-miR-338-3p, mmu-miR-338-5p, mmu-miR-339-5p, mmu-miR-340-5p, mmu-miR-342-3p, mmu-miR-343, mmu-miR-344-3p, mmu-miR-344c-3p, mmu-miR-344d-3p, mmu-miR-344e-3p, mmu-miR-344f-5p, mmu-miR-345-3p, mmu-miR-345-5p, mmu-miR-346-5p,
mmu-miR-3470a, mmu-miR-3470b, mmu-miR-3471, mmu-miR-3473a, mmu-miR-3473b, mmu-miR-3473c, mmu-miR-3473d, mmu-miR-3474, mmu-miR-3475-3p, mmu-miR-34a-5p, mmu-miR-34b-5p, mmu-miR-34c-5p, mmu-miR-350-3p, mmu-miR-351-5p, mmu-miR-3572-3p, mmu-miR-362-3p, mmu-miR-362-5p, mmu-miR-363-5p, mmu-miR-365-3p, mmu-miR-369-3p, mmu-miR-370-3p, mmu-miR-374b-5p, mmu-miR-374c-5p, mmu-miR-376c-3p, mmu-miR-377-3p,
mmu-miR-378a-3p, mmu-miR-378b, mmu-miR-380-3p, mmu-miR-381-3p, mmu-miR-382-3p, mmu-miR-382-5p, mmu-miR-384-3p, mmu-miR-384-5p, mmu-miR-3963, mmu-miR-3964, mmu-miR-3966, mmu-miR-3967, mmu-miR-3971, mmu-miR-409-3p, mmu-miR-410-3p, mmu-miR-412-3p, mmu-miR-421-3p, mmu-miR-425-5p, mmu-miR-429-3p, mmu-miR-431-5p, mmu-miR-448-3p, mmu-miR-448-5p, mmu-miR-449a-5p, mmu-miR-449b, mmu-miR-449c-5p,
mmu-miR-450a-5p, mmu-miR-450b-3p, mmu-miR-450b-5p, mmu-miR-452-3p, mmu-miR-452-5p, mmu-miR-453, mmu-miR-455-3p, mmu-miR-455-5p, mmu-miR-463-3p, mmu-miR-465a-3p, mmu-miR-465a-5p, mmu-miR-465b-3p, mmu-miR-465b-5p, mmu-miR-465c-3p, mmu-miR-465c-5p, mmu-miR-466a-3p, mmu-miR-466a-5p, mmu-miR-466b-3p, mmu-miR-466b-5p, mmu-miR-466c-3p, mmu-miR-466c-5p, mmu-miR-466d-3p, mmu-miR-466d-5p, mmu-miR-466e-3p, mmu-miR-466e-5p,
mmu-miR-466f, mmu-miR-466f-3p, mmu-miR-466f-5p, mmu-miR-466g, mmu-miR-466h-3p, mmu-miR-466h-5p, mmu-miR-466i-3p, mmu-miR-466i-5p, mmu-miR-466j, mmu-miR-466k, mmu-miR-466l-3p, mmu-miR-466l-5p, mmu-miR-466m-3p, mmu-miR-466m-5p, mmu-miR-466n-3p, mmu-miR-466n-5p, mmu-miR-466o-3p, mmu-miR-466o-5p, mmu-miR-466p-3p, mmu-miR-466p-5p, mmu-miR-466q, mmu-miR-467a-5p, mmu-miR-467f, mmu-miR-467g, mmu-miR-470-5p,
mmu-miR-471-3p, mmu-miR-484, mmu-miR-485-5p, mmu-miR-487b-3p, mmu-miR-488-3p, mmu-miR-490-3p, mmu-miR-490-5p, mmu-miR-491-5p, mmu-miR-493-3p, mmu-miR-494-3p, mmu-miR-495-3p, mmu-miR-497a-5p, mmu-miR-499-5p, mmu-miR-500-3p, mmu-miR-501-3p, mmu-miR-501-5p, mmu-miR-503-5p, mmu-miR-504-5p, mmu-miR-5046, mmu-miR-509-5p, mmu-miR-5098, mmu-miR-5101, mmu-miR-511-3p, mmu-miR-511-5p, mmu-miR-5113,
mmu-miR-5114, mmu-miR-5116, mmu-miR-5119, mmu-miR-5121, mmu-miR-5123, mmu-miR-5124a, mmu-miR-5125, mmu-miR-5127, mmu-miR-5129-5p, mmu-miR-5133, mmu-miR-5135, mmu-miR-532-5p, mmu-miR-539-3p, mmu-miR-539-5p, mmu-miR-540-3p, mmu-miR-541-5p, mmu-miR-542-3p, mmu-miR-543-3p, mmu-miR-544-3p, mmu-miR-544-5p, mmu-miR-546, mmu-miR-568, mmu-miR-574-5p, mmu-miR-582-3p, mmu-miR-590-3p,
mmu-miR-592-5p, mmu-miR-599, mmu-miR-6418-3p, mmu-miR-654-3p, mmu-miR-664-3p, mmu-miR-665-3p, mmu-miR-667-3p, mmu-miR-668-3p, mmu-miR-669a-5p, mmu-miR-669b-5p, mmu-miR-669c-3p, mmu-miR-669c-5p, mmu-miR-669d-5p, mmu-miR-669e-5p, mmu-miR-669f-3p, mmu-miR-669f-5p, mmu-miR-669g, mmu-miR-669h-3p, mmu-miR-669i, mmu-miR-669j, mmu-miR-669k-3p, mmu-miR-669l-5p, mmu-miR-669m-3p, mmu-miR-669m-5p, mmu-miR-669n,
mmu-miR-669p-5p, mmu-miR-670-5p, mmu-miR-6715-3p, mmu-miR-672-3p, mmu-miR-673-5p, mmu-miR-674-5p, mmu-miR-675-3p, mmu-miR-677-5p, mmu-miR-679-5p, mmu-miR-683, mmu-miR-686, mmu-miR-687, mmu-miR-690, mmu-miR-6901-3p, mmu-miR-691, mmu-miR-692, mmu-miR-6934-3p, mmu-miR-694, mmu-miR-6940-3p, mmu-miR-696, mmu-miR-697, mmu-miR-6997-3p, mmu-miR-703, mmu-miR-704, mmu-miR-706,
mmu-miR-709, mmu-miR-712-5p, mmu-miR-713, mmu-miR-714, mmu-miR-717, mmu-miR-721, mmu-miR-741-3p, mmu-miR-742-3p, mmu-miR-743a-3p, mmu-miR-743b-3p, mmu-miR-758-3p, mmu-miR-759, mmu-miR-760-3p, mmu-miR-760-5p, mmu-miR-761, mmu-miR-762, mmu-miR-763, mmu-miR-764-3p, mmu-miR-7663-5p, mmu-miR-7680-3p, mmu-miR-7685-5p, mmu-miR-7a-1-3p, mmu-miR-7a-2-3p, mmu-miR-7a-5p, mmu-miR-7b-5p,
mmu-miR-802-5p, mmu-miR-804, mmu-miR-873a-5p, mmu-miR-874-3p, mmu-miR-875-3p, mmu-miR-875-5p, mmu-miR-876-3p, mmu-miR-876-5p, mmu-miR-877-5p, mmu-miR-878-5p, mmu-miR-879-5p, mmu-miR-881-3p, mmu-miR-882, mmu-miR-883a-3p, mmu-miR-883a-5p, mmu-miR-883b-3p, mmu-miR-9-5p, mmu-miR-93-5p, mmu-miR-96-3p, mmu-miR-96-5p, mmu-miR-98-5p
